# protein insertion into ER membrane

Organism: Aspergillus nidulans FGSC A4
Source: Gene Ontology annotations
Aspect: biological process
Evidence codes: IBA biological aspect of ancestor; IEA electronic annotation

The process that results in incorporation of a protein into an endoplasmic reticulum (ER) membrane. It depends on specific topogenic sequences of amino acids that ensure that a protein acquires the proper orientation during its insertion into the ER membrane.

Genes annotated directly (3):
- get3: involved in, IEA
- ANIA_06515 (protein GET4): involved in, IBA; IEA
- get1: involved in, IEA

Further genes annotated to more specific terms (7):
ANIA_00405 ANIA_01161 ANIA_01526 ANIA_02056 ANIA_04728 ANIA_05625 ANIA_05951

Identifier: GO:0045048
Synonyms: integral ER membrane protein localization; integral ER membrane protein positioning; localization of protein in ER membrane; positioning of protein in ER membrane; protein insertion into endoplasmic reticulum membrane; protein-endoplasmic reticulum insertion
Parent terms: is a protein insertion into membrane; part of endoplasmic reticulum organization; part of protein localization to organelle
Child terms with annotated genes: protein insertion into ER membrane by stop-transfer membrane-anchor sequence (3); tail-anchored membrane protein insertion into ER membrane (7); multi-pass transmembrane protein insertion into ER membrane (1)
